Organism: Gallus gallus
Source: Gene Ontology annotations
Aspect: molecular function
Evidence codes: IBA biological aspect of ancestor; IEA electronic annotation

Genes annotated directly (1):
- DLD (dihydrolipoamide dehydrogenase): enables, IEA; IBA

GO term: dihydrolipoyl dehydrogenase (NADH) activity
Catalysis of the reaction: N(6)-[(R)-dihydrolipoyl]-L-lysyl-[protein] + NAD+ = N(6)-[(R)-lipoyl]-L-lysyl-[protein] + NADH + H+.
Identifier: GO:0004148
Parent terms: is a oxidoreductase activity, acting on a sulfur group of donors, NAD(P) as acceptor
